Set: adherens
Species: Homo sapiens
Database: Harmonizome dataset GeneRIF Biological Term Annotations
Set type: biological term
Association: gene-biological term associations from literature-supported statements describing functions of genes
Measurement: association by literature curation

Genes (118):
MAPK9 CCL22 VCL PTPN11 CTNNB1 CDKN1B PIP5K1C CCL17 TNFSF10 CTNNA1 CTNNBIP1 ATP2A2 DPAGT1 NME2 JUP PROM1 CCL2 ACTR2 CDH3 TMEM204 RELA PKP2 TIAM1 RACGAP1 PARD6A
PTBP1 PALLD EGFR VEZT MARCKS ROCK1 ERBIN ANXA2 CDH4 YAP1 PLA2G4A PIK3CG WNT2 KIF2A RDX CLDN1 CLDN4 ADAM15 ACTR3 AFDN PRKCB PTPN12 MAPK8 CYP1A1 PXN
ST14 LZTFL1 ICAM1 PRKCA RAP1A ALCAM MIR25 KITLG CTNND1 MAP2K4 TLR2 CAPN1 VEGFA HGF WASL SCRIB VASP TJP1 CTTN CDH2 RAPGEF3 PKP4 RHOA FZD9 SYMPK
KDR PARD3 NECTIN1 PTPRM DLC1 PDGFRB SLIT2 FAT2 CDH1 DSG1 CDC42 PECAM1 FOXM1 CSF1R RAPGEF6 DOCK3 PLEKHA7 RAC1 PRKCD DIAPH1 CRYAB P2RX4 KTN1 CTSB FLOT2
IQGAP1 PICK1 CGNL1 CHRM3 AKT1 SRC CLDN3 MAPK14 ELANE DSG3 P2RX6 MYLK3 CELSR1 PPP6C NAPA CDH5 DCTN1 WASF2
